histone isonicotinyllysine deisonicotinylase activity
Macaca mulatta, Gene Ontology annotations

Catalysis of the reaction: N(6)-isonicotinyl-L-lysyl-[protein] + H2O = isonicotinate + L-lysyl-[protein].

Identifier: GO:0140229
Parent terms: is a histone modifying activity
Aspect: molecular function
Evidence codes: IEA electronic annotation

Genes annotated directly (1):
- HDAC3 (histone deacetylase 3): enables, IEA
